# podocyte differentiation (GO:0072112)

Organism: Rattus norvegicus
Source: miEAA, GO Annotations indirect mature

microRNAs (3):
rno-miR-133a-3p, rno-miR-133b-3p, rno-miR-290
